# Z4.aaaaa

Organism: Caenorhabditis elegans
Source: WormBase anatomy annotations

post-embryonic cell of pedigree Z4.aaaaa

Genes expressed here (1):
- lin-12 (lin-12/Notch intracellular domain): uncertain, WBPaper00002277

Identifier: WBbt:0007690
Parent terms: is a post-embryonic cell
